Toll-like receptor binding
Macaca mulatta, Gene Ontology annotations

Binding to a Toll-like protein, a pattern recognition receptor that binds pattern motifs from a variety of microbial sources to initiate an innate immune response.

Identifier: GO:0035325
Synonyms: TLR binding
Parent terms: is a signaling receptor binding
Child terms with annotated genes: Toll-like receptor 4 binding (2); Toll-like receptor 2 binding (4)
Aspect: molecular function
Evidence codes: IBA biological aspect of ancestor; IEA electronic annotation

Genes annotated directly (2):
- MYD88 (MYD88 innate immune signal transduction adaptor): enables, IBA; IEA
- UNC93B1 (unc-93 homolog B1, TLR signaling regulator): enables, IBA; IEA

Genes annotated directly: enables, IEA (4):
CD36, TLR2, TOLLIP, SYK

Further genes annotated to more specific terms (5):
- TLR10 (toll like receptor 10)
- TLR1 (toll like receptor 1)
- TLR6 (toll like receptor 6)
- LY96 (lymphocyte antigen 96)
- TIRAP (TIR domain containing adaptor protein)
